Organism: Homo sapiens
Source: DGIdb

Targets (8):
- PDE4B (phosphodiesterase 4B): inhibitor; ChEMBL
- PDE4A (phosphodiesterase 4A): inhibitor; ChEMBL
- PDE4D (phosphodiesterase 4D): inhibitor; ChEMBL
- PDE7B (phosphodiesterase 7B): inhibitor; ChEMBL
- PDE4C (phosphodiesterase 4C): inhibitor; ChEMBL
- PDE8B (phosphodiesterase 8B): inhibitor; ChEMBL
- PDE8A (phosphodiesterase 8A): inhibitor; ChEMBL
- PDE7A (phosphodiesterase 7A): inhibitor; ChEMBL

Compound: FLAVOXATE HYDROCHLORIDE
